Set: lysine N-methyltransferase activity
Species: Homo sapiens
Database: Harmonizome dataset GO Molecular Function Annotations 2025
Description: Catalysis of the transfer of a methyl group from S-adenosyl-L-methionine to the epsilon-amino group of a lysine residue. (Gene Ontology, GO_0016278)
Link: http://amigo.geneontology.org/amigo/term/GO:0016278
Set type: molecular function
Association: gene-molecular function associations from curated gene annotations
Measurement: association by literature curation

Genes (28):
- ANTKMT (adenine nucleotide translocase lysine methyltransferase)
- SETD7 (SET domain containing 7, histone lysine methyltransferase)
- EEF1AKMT4 (EEF1A lysine methyltransferase 4)
- SETD6 (SET domain containing 6, protein lysine methyltransferase)
- METTL21C (methyltransferase 21C, AARS1 lysine)
- EHMT2 (euchromatic histone lysine methyltransferase 2)
- CSKMT (citrate synthase lysine methyltransferase)
- ATPSCKMT (ATP synthase c subunit lysine N-methyltransferase)
- METTL22 (methyltransferase 22, Kin17 lysine)
- EZH1 (enhancer of zeste 1 polycomb repressive complex 2 subunit)
- VCPKMT (valosin containing protein lysine methyltransferase)
- EEF2KMT (eukaryotic elongation factor 2 lysine methyltransferase)
- SETD3 (SET domain containing 3, actin N3(tau)-histidine methyltransferase)
- EEF1AKMT1 (EEF1A lysine methyltransferase 1)
- METTL21A (methyltransferase 21A, HSPA lysine)
- SMYD2 (SET and MYND domain containing 2)
- METTL13 (methyltransferase 13, eEF1A N-terminus and K55)
- EZH2 (enhancer of zeste 2 polycomb repressive complex 2 subunit)
- SMYD5 (SMYD family member 5)
- SETD9 (SET domain containing 9)
- KMT5A (lysine methyltransferase 5A)
- EEF1AKMT2 (EEF1A lysine methyltransferase 2)
- ETFBKMT (electron transfer flavoprotein subunit beta lysine methyltransferase)
- EEF1AKMT3 (EEF1A lysine methyltransferase 3)
- EHMT1 (euchromatic histone lysine methyltransferase 1)
- FAM86B2 (family with sequence similarity 86 member B2)
- SETD2 (SET domain containing 2, histone lysine methyltransferase)
- FAM86B1 (family with sequence similarity 86 member B1 (gene/pseudogene))
